Gene list: Late-Infantile Neuronal Ceroid Lipfuscinosis
Species: Homo sapiens
Database: Enrichr library DisGeNET
Set type: genes associated with a disease
Resource: https://www.disgenet.org

Genes (17):
- AAVS1 (adeno-associated virus integration site 1)
- MFSD8 (major facilitator superfamily domain containing 8)
- TPP1 (tripeptidyl peptidase 1)
- CLN8 (CLN8 transmembrane ER and ERGIC protein)
- ACD (ACD shelterin complex subunit and telomerase recruitment factor)
- CLN6 (CLN6 transmembrane ER protein)
- CLN3 (CLN3 lysosomal/endosomal transmembrane protein, battenin)
- CTSD (cathepsin D)
- CLCN3 (Cl-/H+ antiporter 3)
- TPP2 (tripeptidyl peptidase 2)
- CPQ (carboxypeptidase Q)
- ATP5MC1 (ATP synthase membrane subunit c locus 1)
- TTPA (alpha tocopherol transfer protein)
- ATP13A2 (ATPase cation transporting 13A2)
- CLN5 (CLN5 lysosomal BMP synthase)
- PPT1 (palmitoyl-protein thioesterase 1)
- CLCN6 (Cl-/H+ antiporter 6)
